GO term: regulation of meiotic cell cycle
Species: Macaca mulatta
Database: Gene Ontology annotations
Description: Any process that modulates the rate or extent of progression through the meiotic cell cycle.
Identifier: GO:0051445
Synonyms: meiotic cell cycle modulation; meiotic cell cycle regulation; modulation of meiotic cell cycle progression; regulation of meiotic cell cycle progression; regulation of progression through meiotic cell cycle
Parent terms: is a regulation of cell cycle; is a regulation of reproductive process
Regulates: regulates meiotic cell cycle
Child terms with annotated genes: regulation of meiotic nuclear division (16); positive regulation of meiotic cell cycle (13); negative regulation of meiotic cell cycle (13)
Aspect: biological process
Evidence codes: IBA biological aspect of ancestor; IEA electronic annotation

Genes annotated directly (3):
- ASPM (assembly factor for spindle microtubules): involved in, IEA
- CNTD1 (cyclin N-terminal domain containing 1): involved in, IEA
- SPATA22 (spermatogenesis associated 22): involved in, IBA

Further genes annotated to more specific terms (29):
- CDC25A (cell division cycle 25A)
- CDC25B (cell division cycle 25B)
- CDC25C (cell division cycle 25C)
- CHFR (checkpoint with forkhead and ring finger domains)
- FBXO5 (F-box protein 5)
- HORMAD1 (HORMA domain containing 1)
- HORMAD2 (HORMA domain containing 2)
- MAPK15 (mitogen-activated protein kinase 15)
- MEIOC (meiosis specific with coiled-coil domain)
- MOS (MOS proto-oncogene, serine/threonine kinase)
- NANOS2 (nanos C2HC-type zinc finger 2)
- NPR2 (natriuretic peptide receptor 2)
- PDIK1L (PDLIM1 interacting kinase 1 like)
- PKMYT1 (protein kinase, membrane associated tyrosine/threonine 1)
- PLCB1 (phospholipase C beta 1)
- PSMA8 (proteasome 20S subunit alpha 8)
- RAD1 (RAD1 checkpoint DNA exonuclease)
- RAD51AP1 (RAD51 associated protein 1)
- RBM46 (RNA binding motif protein 46)
- REDIC1 (regulator of DNA class I crossover intermediates 1)
- RGS22 (regulator of G protein signaling 22)
- SIRT2 (sirtuin 2)
- STK35 (serine/threonine kinase 35)
- STRA8 (stimulated by retinoic acid 8)
- TRIP13 (thyroid hormone receptor interactor 13)
- TTK (TTK protein kinase)
- WEE2 (WEE2 oocyte meiosis inhibiting kinase)
- YTHDC2 (YTH N6-methyladenosine RNA binding protein C2)
- ZWINT (ZW10 interacting kinetochore protein)
